Organism: Homo sapiens
Source: miEAA, miRTarBase mature

microRNAs (2):
- hsa-miR-338-3p
- hsa-miR-615-3p

microRNA set: MAP1A
